# CHD7

Organism: Homo sapiens
Source: miEAA, miRTarBase mature

microRNAs (33):
- hsa-let-7b-5p
- hsa-miR-4450
- hsa-let-7e-5p
- hsa-miR-1322
- hsa-miR-877-3p
- hsa-miR-192-5p
- hsa-miR-5187-5p
- hsa-miR-4782-3p
- hsa-miR-8087
- hsa-miR-4731-5p
- hsa-miR-544a
- hsa-miR-6857-5p
- hsa-miR-155-5p
- hsa-miR-759
- hsa-miR-5189-3p
- hsa-miR-7161-5p
- hsa-miR-219a-5p
- hsa-miR-615-3p
- hsa-miR-4683
- hsa-miR-4700-5p
- hsa-miR-4667-5p
- hsa-miR-3692-5p
- hsa-miR-8089
- hsa-miR-620
- hsa-miR-1270
- hsa-miR-6766-3p
- hsa-miR-454-3p
- hsa-miR-5589-5p
- hsa-miR-215-5p
- hsa-miR-1246
- hsa-miR-548u
- hsa-miR-5186
- hsa-miR-98-5p
